iminoglycinuria
Homo sapiens, GenCC gene-disease validity submissions

Identifier: MONDO:0009448

Genes (1):
- SLC36A2 (solute carrier family 36 member 2): limited (autosomal recessive, ClinGen) PMID:11959859 PMID:12809675; limited (autosomal recessive, Labcorp Genetics (formerly Invitae)) PMID:19033659; supportive (autosomal recessive, Orphanet) PMID:19033659; limited (autosomal dominant, PanelApp Australia) PMID:19033659 PMID:26141664
